Organism: Homo sapiens
Source: Probes & Drugs

Targets (30):
- ABCB11 (ATP binding cassette subfamily B member 11): biochemical pActivity 4.42; cellular pActivity 4.42
- ACHE (acetylcholinesterase (Yt blood group)): cellular pActivity 4.82
- ADORA3 (adenosine A3 receptor): cellular pActivity 5.64
- ADRA2A (adrenoceptor alpha 2A): cellular pActivity 5.0
- ADRA2B (adrenoceptor alpha 2B): cellular pActivity 5.05
- ADRB3 (adrenoceptor beta 3): cellular pActivity 4.81
- BLM (BLM RecQ like helicase): biochemical pActivity 4.45
- CA2 (carbonic anhydrase 2): cellular pActivity 7.07
- CHRM2 (cholinergic receptor muscarinic 2): cellular pActivity 4.9
- CHRM3 (cholinergic receptor muscarinic 3): cellular pActivity 5.16
- CHRM4 (cholinergic receptor muscarinic 4): cellular pActivity 5.22
- DRD1 (dopamine receptor D1): cellular pActivity 4.85
- DRD3 (dopamine receptor D3): cellular pActivity 4.8
- EGFR (epidermal growth factor receptor): cellular pActivity 5.33
- FTL (ferritin light chain): biochemical pActivity 4.65
- HPGD (15-hydroxyprostaglandin dehydrogenase): biochemical pActivity 5.57
- KMT2A (lysine methyltransferase 2A): biochemical pActivity 4.75
- MAOA (monoamine oxidase A): cellular pActivity 4.54
- MAOB (monoamine oxidase B): biochemical pActivity 6.65
- MC5R (melanocortin 5 receptor): cellular pActivity 4.56
- MEN1 (menin 1): biochemical pActivity 4.75
- NR1I2 (nuclear receptor subfamily 1 group I member 2): biochemical pActivity 5.35; cellular pActivity 4.92
- OPRD1 (opioid receptor delta 1): cellular pActivity 4.8
- PGR (progesterone receptor): biochemical pActivity 4.98
- PPARG (peroxisome proliferator activated receptor gamma): agonist; biochemical pActivity 4.6; cellular pActivity 4.73
- RECQL (RecQ like helicase): biochemical pActivity 4.4
- RORC (RAR related orphan receptor C): biochemical pActivity 4.68
- SLC6A2 (solute carrier family 6 member 2): cellular pActivity 5.66
- SLC6A4 (solute carrier family 6 member 4): cellular pActivity 4.96
- TACR2 (tachykinin receptor 2): cellular pActivity 5.14

Compound: CIGLITAZONE
